Organism: Homo sapiens
Source: DisGeNET, all sources
Class: Injury or Poisoning

Score 0.3 or more (2):
- GFER (growth factor, augmenter of liver regeneration)
- LTF (lactotransferrin)

Score 0.1 to 0.3 (4):
- NQO1 (NAD(P)H quinone dehydrogenase 1)
- HMOX1 (heme oxygenase 1)
- UCP2 (uncoupling protein 2)
- FADD (Fas associated via death domain)

Disease: Toxic effect of carbon tetrachloride
UMLS: C0392622
